CASP10 (Homo sapiens): relations recorded in curated interaction databases

CASP10 interacts with ARHGDIA (BioGRID) [PMID 15659383]; BCLAF1 (IntAct) [PMID 23541952]; BFAR (BioGRID/HPRD) [PMID 10716992]; BID (BioGRID/HPRD) [PMID 15659383, 15772077]; BIRC2 (BioGRID) [PMID 15069192]; BIRC3 (BioGRID) [PMID 15069192]; CASP1 (BioGRID) [PMID 8962078]; CASP14 (BioGRID/HPRD) [PMID 9792675]; CASP2 (BioGRID/HPRD) [PMID 8962078]; CASP3 (BioGRID/HPRD) [PMID 8755496, 8962078]; CASP4 (BioGRID/HPRD) [PMID 8962078]; CASP6 (BioGRID/HPRD) [PMID 8962078]; CASP7 (BioGRID/HPRD) [PMID 8962078]; CASP8 (IntAct/BioGRID/HPRD) [PMID 8962078, 9325248, 11717445, 11832478, 12198154, 12887920 and 6 more]; CASP8AP2 (IntAct/BioGRID) [PMID 15069192]; CASP9 (BioGRID/HPRD) [PMID 8962078]; CFLAR (IntAct/BioGRID/HPRD) [PMID 9228018, 9289491, 9325248, 12887920, 21737330, 23541952 and 1 more]; DDX39A (BioGRID) [PMID 32393512]; DEDD (BioGRID/HPRD) [PMID 12527898]; DEDD2 (BioGRID) [PMID 12527898]; DSP (HPRD) [PMID 15500642]; ECE2 (IntAct/BioGRID) [PMID 21988832]; EDA2R (IntAct) [PMID 15280356]; EEF1AKMT4 (IntAct/BioGRID) [PMID 21988832]; EEF1AKMT4-ECE2 (IntAct/BioGRID) [PMID 21988832].
CASP10 interacts with EPHA1 (IntAct/BioGRID) [PMID 35384245]; EZR (BioGRID) [PMID 15659383]; FADD (IntAct/BioGRID/HPRD) [PMID 9045686, 9228018, 11717445, 12198154, 15069192, 15659383 and 1 more]; FAS (IntAct/BioGRID/HPRD) [PMID 9045686, 9325248, 11717445, 15659383]; FASLG (IntAct/BioGRID) [PMID 12198154, 15659383, 16498403]; MAP3K14 (IntAct/BioGRID) [PMID 11002417, 12884866]; MAPK8 (BioGRID) [PMID 15659383]; MSN (BioGRID) [PMID 15659383]; NFKBIL1 (IntAct/BioGRID) [PMID 21988832]; NOXA1 (HPRD) [PMID 15069192]; OIP5 (IntAct/BioGRID) [PMID 21988832]; PHF20L1 (IntAct/BioGRID) [PMID 21988832]; POLR2A (HPRD) [PMID 9153302]; PRDX6 (BioGRID) [PMID 20829884]; PSMD14 (BioGRID) [PMID 30745168]; RB1 (BIND/BioGRID/HPRD) [PMID 15735701]; RHOA (BioGRID) [PMID 15659383]; RIOK3 (IntAct/BioGRID) [PMID 19557502, 21988832]; RIPK1 (IntAct/BioGRID) [PMID 11002417, 12884866]; RNF34 (IntAct/BioGRID) [PMID 15069192]; RYBP (BioGRID/HPRD) [PMID 11395500]; SERPINB9 (BioGRID) [PMID 17479112]; TNFRSF10A (IntAct/BioGRID/HPRD) [PMID 9325248, 19427028]; TNFRSF10B (BioGRID/HPRD) [PMID 9325248, 15659383]; TNFRSF1A (BioGRID/HPRD) [PMID 9045686, 11098060, 15659383].
CASP10 interacts with TNFSF10 (IntAct) [PMID 12198154, 23678861]; TRAF1 (BioGRID/HPRD) [PMID 11098060]; USP20 (HPRD) [PMID 12527898]; XIAP (IntAct/BioGRID) [PMID 15069192, 25416956, 25910212]; YTHDC1 (BioGRID) [PMID 34048709].
CASP10 is in a complex with AK2 (CORUM) [PMID 17952061]; CASP8 (CORUM) [PMID 11717445]; DNM1L (CORUM) [PMID 27799292]; FADD (CORUM) [PMID 11717445, 17952061, 27799292]; FAS (CORUM) [PMID 11717445].